# RPL5

Organism: Homo sapiens
Source: miEAA, NPInter mature

microRNAs (99):
- hsa-miR-1262
- hsa-miR-20a-3p
- hsa-miR-642a-5p
- hsa-miR-615-3p
- hsa-miR-506-3p
- hsa-miR-1271-5p
- hsa-miR-34b-3p
- hsa-miR-2276-3p
- hsa-miR-3191-3p
- hsa-miR-643
- hsa-miR-1183
- hsa-miR-4316
- hsa-miR-218-1-3p
- hsa-miR-590-3p
- hsa-miR-92b-3p
- hsa-miR-193a-3p
- hsa-miR-587
- hsa-miR-1237-3p
- hsa-miR-141-3p
- hsa-miR-148b-3p
- hsa-miR-4321
- hsa-miR-146a-3p
- hsa-miR-33a-3p
- hsa-miR-22-3p
- hsa-miR-3127-5p
- hsa-miR-3130-3p
- hsa-miR-1236-3p
- hsa-miR-93-3p
- hsa-miR-33b-3p
- hsa-miR-586
- hsa-miR-636
- hsa-miR-124-3p
- hsa-miR-377-3p
- hsa-miR-136-3p
- hsa-miR-2115-3p
- hsa-miR-125a-3p
- hsa-miR-574-3p
- hsa-miR-223-3p
- hsa-miR-193b-3p
- hsa-miR-1302
- hsa-miR-100-5p
- hsa-miR-185-3p
- hsa-miR-877-3p
- hsa-miR-609
- hsa-miR-126-3p
- hsa-miR-217-5p
- hsa-miR-186-3p
- hsa-miR-562
- hsa-miR-668-3p
- hsa-miR-10a-3p
- hsa-miR-3123
- hsa-miR-4277
- hsa-miR-107
- hsa-miR-516a-3p
- hsa-miR-96-3p
- hsa-miR-1291
- hsa-miR-548x-3p
- hsa-miR-593-3p
- hsa-miR-3176
- hsa-miR-328-3p
- hsa-miR-1283
- hsa-miR-2114-3p
- hsa-miR-516b-3p
- hsa-miR-578
- hsa-miR-138-1-3p
- hsa-miR-4328
- hsa-miR-4297
- hsa-miR-4280
- hsa-miR-3128
- hsa-miR-380-3p
- hsa-miR-3122
- hsa-miR-146b-3p
- hsa-miR-3200-3p
- hsa-miR-182-3p
- hsa-miR-452-3p
- hsa-miR-196a-3p
- hsa-miR-34a-3p
- hsa-miR-1248
- hsa-miR-1294
- hsa-miR-100-3p
- hsa-miR-135b-3p
- hsa-miR-103a-2-5p
- hsa-miR-3171
- hsa-miR-4306
- hsa-miR-449c-3p
- hsa-miR-634
- hsa-miR-1229-3p
- hsa-miR-543
- hsa-miR-4303
- hsa-miR-4287
- hsa-miR-3182
- hsa-miR-502-3p
- hsa-miR-1972
- hsa-miR-663b
- hsa-miR-544a
- hsa-miR-885-3p
- hsa-miR-3149
- hsa-miR-1915-3p
- hsa-miR-3154
